# TNF receptor-associated periodic syndrome

Organism: Mus musculus
Source: Alliance of Genome Resources disease annotations
Evidence codes: IEA electronic annotation; TAS traceable author statement

An autoinflammatory disease characterized by recurrent fever, abdominal pain, localized tender skin lesions, arthralgia and myalgia associated with skin, joint, ocular and serosal inflammation that has material basis in heterozygous mutation in the TNFRSF1A gene on chromosome 12p13.

Associated genes (1):
- Tnfrsf1a (tumor necrosis factor receptor superfamily, member 1a): implicated, TAS (Tnfrsf1a<tm1Imx>) PMID:9551933; TAS (Tnfrsf1a<tm1Rsie>) PMID:20457915; TAS (Tnfrsf1a<tm2.1Rsie>) PMID:20457915 | implicated via orthology, IEA based on TNFRSF1A (Hsa)

Identifier: DOID:0090018
Synonyms: autosomal dominant familial periodic fever; familial hibernian fever; FHF; FPF; hibernian fever; TNF receptor 1-associated periodic syndrome
Parent terms: is a autosomal dominant disease; is a autoinflammatory disease; is a Hereditary Autoinflammatory Diseases
